synaptobrevin 2-SNAP-25-syntaxin-1a complex (GO:0070044)
Homo sapiens, miEAA, GO Annotations indirect mature

microRNAs (5):
hsa-miR-19a-3p hsa-miR-34a-5p hsa-miR-19b-3p hsa-let-7e-5p hsa-miR-206
